killing of cells of another organism
Pseudomonas aeruginosa PAO1, Gene Ontology annotations

Any process in an organism that results in the killing of cells of another organism, including in some cases the death of the other organism. Killing here refers to the induction of death in one cell by another cell, not cell-autonomous death due to internal or other environmental conditions.

Identifier: GO:0031640
Synonyms: killing of cells of other organism
Parent terms: is a cell killing; is a disruption of cell in another organism
Child terms with annotated genes: symbiont-mediated killing of host cell (2); cytolysis in another organism (2)
Aspect: biological process
Evidence codes: IEA electronic annotation

Genes annotated directly (1):
- pyoS5 (pyocin S5): involved in, IEA

Further genes annotated to more specific terms (3):
eta, PA0122, plcH
